microRNA set: meiotic cell cycle
Species: Homo sapiens
Database: miEAA, miRPathDB GO Biological process mature

microRNAs (6):
hsa-miR-155-5p, hsa-miR-192-5p, hsa-miR-193b-3p, hsa-miR-215-5p, hsa-miR-524-5p, hsa-miR-92a-1-5p
